Organism: Homo sapiens
Source: Harmonizome dataset HPO Gene-Disease Associations
Set type: phenotype
Association: gene-phenotype associations by mapping disease genes to disease phenotypes
Measurement: association by data aggregation

Genes (7):
NAGA, GLA, PTEN, GLB1, MANBA, AGA, FUCA1

Gene list: angiokeratoma
Link: http://compbio.charite.de/hpoweb/showterm?id=HP:0001014
